Organism: Homo sapiens
Source: Probes & Drugs

Targets (10):
- TP53 (tumor protein p53): biochemical pActivity 7.9
- RORC (RAR related orphan receptor C): biochemical pActivity 4.7
- NR2E1 (nuclear receptor subfamily 2 group E member 1): biochemical pActivity 6.7
- LEF: biochemical pActivity 4.8
- ALDH1A1 (aldehyde dehydrogenase 1 family member A1): biochemical pActivity 4.65
- SNCA (synuclein alpha): biochemical pActivity 6.72
- CYP3A4 (cytochrome P450 family 3 subfamily A member 4): biochemical pActivity 4.9
- ALOX15 (arachidonate 15-lipoxygenase): biochemical pActivity 4.8
- APP (amyloid beta precursor protein): biochemical pActivity 6.75
- CNGA2 (cyclic nucleotide gated channel subunit alpha 2): antagonist; biochemical pActivity 4.57

Compound: all-trans-Retinal
